L6b glutamatergic cortical neuron, allen brain
Homo sapiens, Human Reference Atlas ASCT+B tables

Organ: allen brain

Gene markers (15):
AC022126.1 ADD3-AS1 ATP10A ATP8B4 CCBE1 CDC14A ERG MDFIC NPFFR2 NPNT PCOLCE2 RNF220 SCUBE1 TRPC3 VWA2
